regulation of secretion (GO:0051046)
Drosophila melanogaster, FlyEnrichr library GO Biological Process GeneRIF Predicted zscore

Set type: genes predicted for the term from their co-expression with genes already linked to it

Genes (61):
- grh (grainy head)
- Eph (Eph receptor tyrosine kinase)
- eyg (eyegone)
- mth (methuselah)
- Dys (Dystrophin)
- tsl (torso-like)
- Ser (Serrate)
- TBPH (TAR DNA-binding protein-43 homolog)
- Gli (Gliotactin)
- 18w (18 wheeler)
- fz2 (frizzled 2)
- wnd (wallenda)
- dally (division abnormally delayed)
- Tnks (tankyrase)
- Nrg (Neuroglian)
- Pcf11 (Pcf11 cleavage and polyadenylation factor subunit)
- noc (no ocelli)
- PlexB (Plexin B)
- Inx2 (Innexin 2)
- Sema2b (Semaphorin 2b)
- bowl (brother of odd with entrails limited)
- fw (furrowed)
- tkv (thickveins)
- shf (shifted)
- esn (espinas)
- Cirl (Calcium-independent receptor for alpha-latrotoxin)
- ogre (optic ganglion reduced)
- wit (wishful thinking)
- sinu (sinuous)
- ec (echinus)
- mew (multiple edematous wings)
- elB (elbow B)
- Itpr (Inositol 1,4,5,-trisphosphate receptor)
- mirr (mirror)
- PGRP-LC (Peptidoglycan recognition protein LC)
- zfh2 (Zn finger homeodomain 2)
- Cad96Ca (Cadherin 96Ca)
- knk (knickkopf)
- rols (rolling pebbles)
- Dredd (Death related ced-3/Nedd2-like caspase)
- vvl (ventral veins lacking)
- Nrx-IV (Neurexin IV)
- AGO1 (Argonaute-1)
- vari (varicose)
- Egfr (Epidermal growth factor receptor)
- CG3632 (uncharacterized protein)
- gzl (godzilla E3 ubiquitin protein ligase)
- qsm (quasimodo)
- modSP (modular serine protease)
- dia (diaphanous)
- fj (four-jointed)
- uif (uninflatable)
- sano (serrano)
- Lrt (Leucine-rich tendon-specific protein)
- sas (stranded at second)
- ewg (erect wing)
- Fas3 (Fasciclin 3)
- EcR (Ecdysone receptor)
- Cip4 (Cdc42-interacting protein 4)
- Dll (Distal-less)
- Cad99C (Cadherin 99C)
